ABplaapap
Caenorhabditis elegans, Alliance of Genome Resources curated wild-type expression

embryonic cell

Identifier: WBbt:0005887
Parent terms: is a embryonic cell

Genes expressed here (6):
- cnd-1 (Neurogenic differentiation factor 1): (Nematoda Life Stage, in situ reporter) PMID:18587405
- egl-18 (Putative transcription factor egl-18): (Nematoda Life Stage, in situ reporter) PMID:11532911
- elt-6 (Transcription factor elt-6): (Nematoda Life Stage, in situ reporter) PMID:11532911
- hlh-2 (Helix-loop-helix protein hlh-2): (Nematoda Life Stage, immunohistochemistry) PMID:9187144
- pes-1 (Forkhead box protein pes-1): (Nematoda Life Stage, in situ reporter) PMID:8162851
- ten-1 (EGF-like domain-containing protein;Teneurin-1;Tox-GHH domain-containing protein): (Nematoda Life Stage, in situ reporter) PMID:15936327
